non-syndromic X-linked intellectual disability 81
Rattus norvegicus, Rat Genome Database disease ontology annotations

A non-syndromic X-linked intellectual disability characterized by moderate to severe intellectual disability that has material basis in hemizygous mutation in a region on chromosome Xp11.2-q12.

Identifier: DOID:0112033
Synonyms: MRX81; XLID81; X-linked intellectual developmental disorder 81; X-linked mental retardation 81
Parent terms: is a non-syndromic X-linked intellectual disability; is a X-linked recessive disease
Evidence codes: ISO sequence orthology

Genes annotated directly (1):
- Clcn4 (Cl-/H+ antiporter 4): ISO from ClinVar PMID:25741868
